Urinary_bladder (part 3 of 6)
Homo sapiens, Enrichr library Jensen TISSUES

Set type: genes or proteins expressed in a tissue or cell type
Resource: http://tissues.jensenlab.org/

Genes, continued:
ELOC, MYO5A, DHFR, PCSK7, LINC01545, MOGS, CDH10, H1-7, HSD17B4, NELFB, RIMKLB, AQP7, B3GNT3, IDS, CNTN2, MXD4, FAM117A, ARIH2, LRRC26, STK32B, INSIG1, P2RY14, MBD3, TMA16, MRTO4,
KRT71, ANXA1, ELP3, RALGAPA2, EAF2, PLOD3, FAM221A, ZNF232, B4GALT2, PARVA, EFNA4, SIRT7, THUMPD3, BAAT, PTHLH, HEPH, HNRNPAB, TDRP, CDR2, NDC80, DLST, VIM, HEATR3, ANO2, ITIH1,
HIBADH, AMACR, METTL1, ZNF565, ULK3, HOXD1, MS4A8, GLMN, GAR1, TFAP2B, LRTM3, CAMSAP3, ANKRD11, AP1S3, SLC24A2, MAGEB1, PLP1, UBA5, D2HGDH, CEP72, NFE2L3, MYL11, PANK1, EYA4, CATIP,
HSF4, CDYL2, PLAGL2, PHLDA3, KLK14, SDHAF3, CAPN15, GCNT1, NUP35, USP40, CCNB2, RCC1L, TRIM43, KCNMA1, FBXL22, GSTA2, F5H5A5, MAD2L1BP, RPN1, MKKS, MRS2, ISY1, RPTOR, TENT4B, LARGE2,
GOLGA8Q, RNF175, DNAJC8, A8MZ04, GNG7, MSTN, WDR1, MARCKS, SEC22C, CYP4F12, NQO1, M1AP, SLC45A1, PAPOLB, ZFP28, TMEM86B, RGPD6, TOP6BL, KDM5C, PCOLCE2, CD4, POU6F1, STPG3, SUPT16H, IRF5,
ZBTB16, VIL1, CHAMP1, ZBTB38, AMT, IL17D, PANK4, PYURF, TAS2R42, NUF2, DCAF4L2, FHDC1, DAPP1, DEUP1, TRAT1, RTL8A, CERT1, SLC18A2, PAFAH1B2, SERPINF1, B3GALNT2, MRPS22, NFYB, SCAF8, RNF4,
SPNS2, ENTHD1, GATA5, WBP2, TSSC4, ACVR1B, TBP, MED18, AGA, LRRC31, PLA2G3, MRPL28, APOL3, EBF2, RAET1E, ACTR6, CCDC28A, PRAC1, NR3C2, ZBTB35, DERL1, ENHO, MBLAC2, INTS10, FAM76B,
DCK, NYNRIN, LIPT2, MS4A5, NDUFAF3, PLCXD1, DUSP16, HSPA12A, GPS2, SLC35A4, ZBTB7C, ANTXR1, ADORA2B, NUP54, MUSTN1, NKD2, RBKS, FRMD6, SRGN, ZNF391, CERS4, TCEAL1, PRTFDC1, GABRA2, TRIB2,
CHP2, MED16, MEIS2, UMODL1-AS1, B2M, CHD3, SOX15, CSRP1, NLRP3, RMDN1, PDIA4, OXLD1, PRKG2, DCUN1D3, HSPE1, HID1, NEK11, MRPS24, LCN2, POLD1, STXBP3, ANKRD9, ATG2B, INTU, LMBRD2,
FLNA, IHH, ZNF8, RNASE1, QTGAL, CAPZA2, KLHL38, GALNT7, CREB3L2, LAD1, HTR6, ZNF474, CFAP36, PLCD3, ENTREP3, PKIB, GJB5, ARAP3, KLF7, TRPC1, SEC24A, ASB6, H3C12, DRC2, LUC7L,
AMOT, CNTD1, LYSMD3, IL1R1, PRKAR1A, AGMO, LARS1, CCND3, GOLGA4, EVL, SHFL, PPP1R13L, NUP155, CFL1, NUCLEOLIN, SPAST, ARFGAP1, SLC25A30, SYT2, OLA1, PRSS1, PHF1, MYH10, TTLL13, ACLY,
MRPL14, PDP1, NF2, ATL3, TMEM209, SEC31A, ABCC3, C1orf159, ENTPD8, COPB1, IPO13, CASP5, RABL2A, SLC35C1, UBE2C, CDIN1, CFHR3, CBLL2, FUT8, SAMD4A, CCDC12, PRMT1, HPCAL1, CLSTN1, SAMD10,
IL12RB1, POLR2F, HFM1, ZNF771, TYMS, COPB2, NRDE2, BAMBI, ZNF117, TADA2A, POTEF, CXCL13, SIN3B, HERC2, ADPGK, NLRP10, CKAP4, AGBL4, DPPA4, B3GNT8, TP53I13, VPS18, RRAS2, ZSCAN12, PDHB,
NMT2, TUBB1, ERC2, IQCF5, SLC71A1, WFDC3, DRD4, KCNIP1, SAP30BP, WRAP53, PIDD1, DHRS11, CCDC182, Q9H388, LOC728741, KBTBD8, COL1A2, HSD17B2, WNT5A, NSD2, MIXL1, DOCK2, KMT2C, SEPSECS, RGS5,
SPATA2L, OR2K2, CD180, PRMT8, ADGRG5, TMEM168, SLC14A2, NCOA7, CFAP47, OR4C15, STAM, PRKX, MCM3AP, PEX11A, ZNF322, ZBED10P, MRI1, EPHB3, TRIM17, MED9, THSD7B, GFRAL, JMJD7, IQUB, CTHRC1,
TERT, DORIP1, GPR152, CHSY3, NINJ2, RNF141, TLK1, CPSF7, ZNF24, PAXIP1, BEND7, PAPOLA, ATP5PO, BAHCC1, LRRC47, TRAPPC9, PAIP2B, ZNF394, RASSF1, ZNF570, CLTC, IFIH1, FANCL, KLF17, MAPK15,
MTFR2, HERC3, CHD6, DMXL2, ZBTB42, CASP8, ABHD17C, PLAA, CA5B, F5, LRCH3, FZD10, RAD1, TNFSF11, FTL, SNRPC, BBS1, PXDN, UTY, TMEM229B, FAM216A, PRC1, CLINT1, RAG2, PRRC2A,
ABCC12, UBE2H, TMEM132C, ZNF546, DOCK1, ZFP3, SYBU, DHX32, RNASE7, FGF7, ABHD15, SLC1A6, MIOS, MMP11, NUAK1, LDLRAP1, ESRP2, CDC25C, IGSF3, WDR89, COLCA1, FBRSL1, IL12A, TTC28, TM9SF4,
FMOD, SRPRA, NUP107, ACP6, SMYD1, USP5, KLHL31, CEP76, CNTNAP3B, SLC66A1, SIRPB2, TMEM205, CSPG4, JHY, TRMO, RRP36, CD58, LIN9, TOM1L1, CASZ1, MYH1, NECTIN1, SPTLC2, TGDS, MLXIP,
S100A8, ARPC4, RHBDF1, RBM20, IDH2, SERF1B, FNTA, VRK1, ZNF337, NUDT15, CCNG1, RNASE3, PHYHIP, SGCE, RMI1, NIFK, ATL1, CKAP5, LRCH1, UPK3BL2, GBE1, DDX21, RBM12B, AKR1E2, KRT75,
IRF3, XPR1, ATP6V1B2, MRPS16, HTRA2, FNDC9, BBOF1, MYNN, AP4M1, RPL39, N4BP2, AQP1, SLC25A51, B7WPI5, WWOX, SOWAHB, LGALS12, COMMD2, SENP7, CATSPERZ, CDC42SE2, FREM3, CLBA1, TAF12, SNX33,
DRC12, NAA11, ARMC1, HNRNPL, C2CD2L, SMCO4, TAGLN2, PHF20L1, KRT5, SVBP, CCDC60, DLGAP5, USP17L15, TARS2, MYO7A, KCNE5, WDR64, SLX4, UBXN2B, ADARB2, STARD13, SLC35B2, ZNF551, SC5D, MYH6,
CUL3, KLHL25, SMG6, SCRG1, UBE2A, DDX19B, RSPH4A, PRR25, MYLK3, PSMG3, TXNL4A, ATOSB, BMP4, MAP3K15, CHRM3, PKD1L1-AS1, HPD, PEX6, KIF21A, COL11A1, TFPI, PLXND1, SLC7A11, KRTAP9-6, PGCKA1,
VAPA, ZNF558, SNX29, SPHK1, UBE2L3, LMBR1L, YIPF3, CHP1, DACH1, EIF1AY, HIP1, MS4A4A, L3MBTL2, MGME1, IKZF1, SKP1, PPP6R1, VSTM5, KHNYN, TMEM106B, TBX20, CIMAP1B, FOXN1, MCF2L, KATNAL2,
MOCS3, COPZ1, GTPBP10, NUCB1, NABP2, ARHGDIB, GRAP, ZFYVE26, DYRK2, TUBGCP4, CCDC180, PHF21B, MTMR3, SLC25A38, GFRA2, SUPT20H, NDUFA9, LRRC8A, NUDT7, SH3RF1, NCR2, ORMDL1, EMC6, FRY, SUGP2,
C3orf52, RAB11B, PDE2A, GSTM5, RPSA2, SLC2A8, GPATCH8, TMC2, ATP5ME, MRPL16, UTP20, MIPEP, PICALM, SORBS1, SEL1L, CCDC14, TUBAL3, COL5A3, MAPK1, STYXL1, MYT1, IFNLR1, NMUR1, STX2, EPS8L2,
PLIN4, RFESD, GAB3, DDX6, CYP4F22, TBX5, CXCL5, NCK2, YAP1, ZNF681, CDHR1, ARL4A, MISO1, PLRG1, RHAG, ZSWIM9, PYM1, HABP4, GABRR2, USP46, MAGOHB, KLHDC3, H4C15, HENMT1, NPFFR2,
ZNF561, TRAPPC2, DNAH3, CRHR2, VPS35, TDRD6, ARHGAP32, SPR, CLUH, LRRC4B, NDUFAF4, DDI1, ETFDH, ZNF317, INTS1, ATP6AP2, TCEAL4, RBM8A, GTF2IRD2B, TMEM225, STAMBPL1, CDT1, KBTBD12, NUP205, TK2,
ZNF541, SERPINE2, HIC1, CIBAR2, WNT3A, H4C9, ADCK2, ZCCHC17, ANKRD6, PGPEP1L, RASSF7, F8VRJ9, CACUL1, NLRP9, GINS2, PRRG1, ABCF3, TENM1, CORO6, TMBIM6, LRPAP1, TNFRSF25, SMIM15, TTC21A, FHL2,
ZNF788P, ZDHHC18, GBP1, PIK3R5, TOX, SHLD1, USP20, C10orf88, DSPP, TNRC18, TARBP2, CDC50B, HSDL1, MUTYH, PRPF8, CDCA8, IRS1, SCO2, HES3, TMEM80, ADAMTS20, CPE, GAK, PDCL2, ADAM28,
GNL2, ALDH1B1, SRBD1, APBB1, HNRNPR, ACOX2, WDFY1, DHTKD1, DVL1, KM-PA-2, SUMF2, MUC20, AP2S1, BNIPL, IFFO2, CDCA3, PPHLN1, NGB, ADAM22, CARS2, RHOQ, RSPH1, NICN1, RBFA, EP400,
TACC1, STAU1, SPOP, GNA11, SLBP, PTDSS1, PAFAH2, E2F5, RNGTT, H1-10, SPINT2, ITGAL, DHRS1, SMYD4, CYFIP2, CFL2, CCNH, PCIF1, MIGA1, SLC39A10, FOXO4, DSG2, FGF13, CCP110, ZDHHC7,
PEAR1, EOMES, ANKRD22, MEGF11, WRNIP1, ASB5, PATZ1, UFC1, OPA1, FEM1C, YES1, TMEM185A, LRRC75A, DDX20, ZNF701, ZNF597, TUBA1C, FRG1BP, ANO3, LHFPL4, DHRS3, POPDC3, TF, ABCD4, ST6GALNAC3,
PIGG, GATA1, VAV2, INKA1, CCDC92, PIGL, HIPK2, CLP1, STARD9, FIG4, VPS51, SDC3, BORA, CHCHD1, TMEM263, E7EN36, SLC11A2, PDCD5, CHRFAM7A, TIE1, PLAGL1, OGDH, EBAG9, KDM3A, KIF6,
UQCRH, TOMM70, CRB3, CDCA7L, GLI3, ALDH3B2, MRPS34, DMP1, CREB5, CEP152, YY2, CHD5, PCK2, EDARADD, MPC1, WDFY3, UBA52, MYCBP, MTHFSD, MANBA, CCDC30, GIN1, ALDH3A1, TSLIG3C, SH3BGRL3,
STYXL2, MAML2, TMOD3, SNCAIP, KERA, LSM5, SOX30, MGLL, CIART, ZNF267, CDCA2, ANAPC13, NSFL1C, STC1, MEX3C, CD79B, HS3ST2, CYP20A1, APOL6, GFOD1, EEFSEC, DHCR7, SELENBP1, TMEM204, PRDM15,
TFB1M, SBF1, KCNG3, ITFG2, TYW2, H7C1X1, MUC4, ZNF607, STS, RBM42, MYOD1, MYO6, GLRX2, CSGALNACT2, FOCAD, VTI1B, FCRL1, INTS6L, HCFC1R1, ALDH18A1, FZD7, TUBG1, CNTNAP4, SEMA6D, VWA7,
FRYL, FAR2, SMARCD3, MAN2B1, MSANTD4, TAP1, LHX9, SCIN, YS003, RPL27, TNIK, SERTAD4, ORAI2, IL25, RFT1, MEIG1, TRIM61, PGM2, WDR20, C1QB, TFCP2, LTO1, HIKESHI, MTFP1, KIF3B,
EHBP1L1, RACK1, SAMD9, ANK3, NDUFA7, COMMD5, YBX1, PARD3, ATOH8, CROCC, AGBL2, RBP5, SLC11A1, GCN1, TMEM41A, NDUFA3, MAZ, TADA3, KCTD10, LRRC8B, CEP89, RAD51, SCLT1, TMPRSS11B, PDE3B,
TMCC1, C19orf47, OSBPL3, CHN1, SYNM, CD68, C4A, PLS3, RGMB, SMARCA4, SAMSN1, BMERB1, TTC22, NXPH3, RIOK3, ZC2HC1B, HEXA, VASH2, HSBP1L1, PTPN14, COX5B, C1QA, KBTBD4, OPTN, RAPGEF3,
Q8NAX6, ZNF639, FKTN, SEMA5A, EEF2K, SPRR4, MCM10, C17orf75, TP53INP2, GPBP1L1, BAK1, FAT3, MAD2L2, DMRTC2, EGLN1, GPT, TSPYL2, DENND2D, TTR, ALKBH5, RP9, KDM6B, NKIRAS2, TYROBP, SEPTIN6,
SMIM7, PIGA, RGS16, CAPNS1, NBR1, DNAJC5B, SNX8, FRMD3, RIN2, GNPAT, PTPRJ, KPLCE, AMBP, ATR, RBFOX2, MRPS12, ARFGEF1, ZBTB25, GCA, KASH5, RBM26, THYN1, UNC119B, CSNK1E, LBX1,
ANKRD34C, ATG4A, INTS8, PXK, PDE7B, SPSB1, Q9P1L5, GNG5, IL2, DNAH12, PRR12, KIF26A, EAF1, ATG4D, PEX14, ISG15, KCNK6, WDR91, SLC12A8, CCIN, WNK1, HLX, PIP5K1A, UPK3A, BTBD10,
RAB27B, ZNF226, CCDC97, VSTM2L, PMF1, F12, LENG1, LRRC7, ATN1, ACTR3C, RAB21, IL11RA, VPS33A, SYT17, DEPDC1, MIS18BP1, CFAP107, ACOT7, SNX10, RPS27A, HNRNPA1, CNOT6, ADAMTS6, SNIP1, PTP4A2,
SEMA4B, GLDN, MCU, PP2D1, LGALS9B, UCHL1, ODR4, ACIN1, EDEM3, FAAP100, CAMK2A, PAIP2, CHMP4C, PCBP1, BANF1, LYPLA1, FAXC, GTF3C5, STXBP6, MCIDAS, RXYLT1, MRPS28, HYCC2, FAM89A, BEST3,
SERINC1, FAM50B, MIER3, CPT1A, ALOX5AP, DCC, DHRS7, CLTB, HOOK3, PARP11, TEX13A, WDR37, IL1A, NDUFS3, RAB42, TINF2, LEAP2, BARHL1, LZTS2, ARL11, SLC38A12, DNAJC13, IRF2BP1, CENPB, SLC37A3,
GALNT3, CRYM, SERGEF, POLR1G, NHLRC3, PRSS16, CHTOP, ZFHX3, PHACTR3, BECN1, ZBTB2, SRPK1, PARP14, AEBP2, STMN4, GJA5, RAB8B, AIMP1, PRSS12, ARSH, CASP4, NUP210, ACVR2A, CCND1, ZNF423,
NSD1, STIL, RNF17, TRAPPC10, ATP9B, SIX2, PTPRN2, MRNIP, RPL11, PPP1R1B, TTF2, SLC16A1, ERCC6L2, GAS8-AS1, SPATS2L, SSX1, VPS54, NHERF2, COA5, SUZ12, BCKDK, CPXCR1, TMC6, USP39, GALNT12,
ROR2, CCDC34, CABS1, NFATC3, SAMD11, LYZ, NECAB2, STK10, DTD1, SDR42E1, FEN1, C1QTNF6, COMMD4, KLHL41, SERPINC1, CLEC17A, ZNF266, BCAS4, GLIPR1, OR1K1, PLCXD3, TRMT2A, DAB2, MMP3, RPS27L,
CNIH4, TMF1, DCAF15, NEUROD4, CAPN2, WDR83OS, IREB2, MTERF4, NCKAP5L, ABRACL, RUSF1, LRRC71, TAF6, RNF126, SCRN2, RNF144A, PHEX, CD320, IL7R, P2RY6, SCNM1, ZNF174, CTDSPL2, FTCD, USP17L10,
LEFTY2, ZSCAN9, LINC02908, ABHD13, FAN1, THAP1, ISCA2, EPHB1, PPCS, TK1, DOP1B, PDGFA, SLC6A5, PUS7, SLC30A4, RNF187, FAM114A2, TBC1D4, VSIR, PATL1, LCT, EEF2, RPH3AL, CLDN8, ARMH1,
RNF215, RFX2, RSRP1, CDC42EP2, FAM13C, FAM27C, DDO, FHIT, ATF2, ACYP2, RAB12, TUBB8, TRIM22, PDSS2, EIF1AD, HSPH1, HPS5, SLC2A10, C17orf58, NIT1, COL20A1, CLUL1, CARD10, ATP7B, TMEM259,
PRUNE1, KAT6A, TDRD9, STAMBP, UFSP2, PLPPR5, FKBP9, EVI5L, DENND6B, ANXA5, CXCL9, KNL1, MANSC4, PACSIN3, TMEFF2, TXNIP, ACTG2, SEC61A2, HSPA1A, SESN3, SLC16A8, LINS1, OR5A2, IFNG, GPR15,
TIAM1, Q1AN28, RPL34, PDCD4, HHIPL1, LDHAL6B, MAP3K13, NUDCD2, CLASP2, CYB561D2, NUP88, CD300LG, TELO2, SHARPIN, SYTL5, UBXN10, SPON2, CDC23, XRCC4, RHCG, GLIPR2, IFIT2, STAG2, NPIPA3, EVI2A,
SLITRK4, WDR45B, CD27, STK38L, DYDC1, LYSMD2, MAP7, SOWAHD, SPICE1, CHAF1B, RCOR3, DACT1, NACA, LINC01556, AFG1L, TRAPPC3, CEACAM3, KRT80, CD28, SLC7A3, GLI1, C9orf163, IL20RB, CALD1, SMPD3,
LRRC8D, ATOX1, ACOT12, GRAMD4, SOCS3, FASLG, EVA1C, CCDC6, PRRC2C, FCGBP, CD55, SSMEM1, UBQLNL, SERHL2, PTPRH, BHLHE23, EXPH5, EDC3, CD8B, IL4I1, IDI1, USF3, SULF1, ESRRA, ZNF665,
RAB11FIP5, LARP1, VPS36, LAMC3, DPM2, APTX, YOD1, POLQ, RILPL2, CNKSR3, SBNO2, H2AC13, R3HCC1L, OCSTAMP, FBXL17, SMIM20, CHIT1, SEPTIN12, TMEM94, DDX17, SLC25A40, PDILT, EME1, RRS1, GMEB2,
FBXL7, DOK2, JDP2, EMD, SPMIP3, UBE2M, SLC25A17, SF3B1, TUBD1, CAGE1, TTC29, DSG3, GNRH1, ANXA9, TIGD1, ANP32A, AOC1, RGS22, SUPT7L, GFRA1, MT-CO3, COL4A6, KLHL20, TPM1, SPTBN1,
DCTN4, AUP1, HYAL4, TEPSIN, SMIM23, GAL3ST1, NUDT6, ARPP19, MEF2B, FANCM, NXPH1, CCDC152, DDIAS, PLAAT3, ZNF395, TNFAIP8, MMP28, BATF, NELFCD, HLA-DRB1, TEX11, FCGR2A, CCDC124, SLF1, OR5T3,
ERAL1, SAXO1, ZNF345, YIPF4, VWF, HECTD3, SHPRH, DENND5B, GON4L, INPP5E, NCAM1, ZNF628, ARHGEF10, ENTPD5, MRGPRD, SNRNP35, TMEM192, GGTLC3, TRMT10C, ZNF653, MYO1E, AXIN1, DNAH11, ATP8B1, SCD,
RBSN, SLC25A5, ANKRD62, ZNF385A, PTGIS, PUM3, CD46, THBS1, ZNF544, DIXDC1, CNKSR1, NRBP1, GEMIN5, AKR1A1, INPPL1, GRID1, ART4, XPOT, FGD4, LCA5L, ATG9A, UQCC3, PDCD11, CIZ1, NXNL1,
GSS, FAM149B1, GLRX, TUB, GABRE, USP4, CUTC, DUSP13B, FAM221B, ZBED11, TPMT, RABL3, KSR1, GPR78, SCARA5, CNN3, GSKIP, MAP1LC3B2, ANXA11, HIC2, CR1L, SELENOH, SPIN2A, SNX27, CCDC106,
TBX6, SNUPN, IGSF23, LRRK1, PPP2R5C, EMP3, CFAP46, ARL6IP1, GUCY1B1, BTD, ADAMTS12, CEP290, TMEM252, SLC25A10, RFC3, GFAP, SUPT6H, BLTP3A, PRKAG1, TMEM132A, CALCRL, MKS1, MCM7, HEXIM1, DHX35,
TRIM23, DDX55, RPL12, MAGED1, PPP4R1L, NUP58, HMGCS2, CYTH1, APC2, LRP10, ERMAP, CFAP69, UNC13C, TNFRSF9, YTHDF1, ADHFE1, PUSL1, FBXW11, LOC100652824, FAAH2, UBL5, VOPP1, DTX1, SWSAP1, MCFD2,
FAXDC2, ZNF354B, LRRD1, BAIAP2L2, ZNF385B, PCSK1N, SYCP2, PRAMEF1, SNX3, PFDN1, MAP3K9, CREG1, COA1, RAB40C, ZNF19, LCN12, HACL1, FAM222B, PPP6R3, FAM169A, CMTM1, RIBC1, GMPS, LEP, YTHDC2,
SKIC2, TSPAN18, KIAA0319L, CRIP1, MAP1LC3A, USP17L21, ZC3H11A, JTB, NAGK, ZNF596, KIF1C, SDCCAG8, FAM13B, RERGL, NUMA1, ACP5, SYT6, TRIM52, SSX2B, SLC48A1, CLIP1, PDE3A, ZNHIT3, MFSD12, HUWE1,
AOC2, GLOD4, DAOA, SLFN12, WWP2, DAO, PTPN1, MAGEE2, FAM153B, ZC3H12C, ADISSP, CCDC154, SPARCL1, CDY2A, OTUD7A, RFFL, MYOG, STK40, MEDAG, CLEC4M, NDUFAF1, TAB1, PAMR1, CRISPLD2, TTLL11,
DZIP3, EXOSC9, DCLK3, IFI27L1, ANKS1B, ZNF557, ZGPAT, SLC51B, SLC9A9, NQO2, DFFB, BEND6, UBE2W, ENOSF1, EMX2, HNRNPCL1, DNAAF9, OR5T1, TMCO1, HNRNPA2B1, RASSF4, EVI5, PMM1, NMNAT3, BRD1,
LAMA1, CD300E, LAMP1, LEPROTL1, NFX1, TPM2, GEMIN7, JMJD4, ZNF133, STEAP1, ZNF552, FAM20A, TMEM147, MPPED2, GOLGA6L9, CLEC14A, OSBP2, YIF1B, ZNF525, UBTD1, C1R, NEIL1, LY6K, METTL23, SCNN1D,
EIF3L, TRPM5, ACSBG2, NLRP5, CNBD1, ALG13, FKBP3, GJB2, CCR3, KCNRG, PIP5K1B, IGFL2, PHKA2, CISH, MTO1, LSM2, PLLP, PTH1R, SHQ1, DMBX1, ZNF76, SDR39U1, CMC4, CCNB1IP1, ZNF300,
RASGRF2, SLC26A8, GAB4, COL12A1, TMC4, FCMR, DNAJC24, ISG20L2, EPB41, HIBCH, CCNE1, NID2, PHF24, FRMD4B, SLC17A9, MLLT1, MORN4, AEN, OR2M4, EXOC2, CPNE7, NDUFB2, XTBD1, SMAD2, SPINK4,
ALG12, PLA1A, ZNF852, GRAP2, DDB2, DSEL, METRN, ELK1, H4C11, USP49, CENPBD1P, MAPK12, CLEC4A, RHOJ, SELENOM, BHMT2, TAF13, CYP3A5, TUBGCP6, MRFAP1L1, FAM162B, LTBP1, EBPL, CCR10, LIAT1,
CDK10, PHKB, CRNKL1, SLC2A12, ZBTB46, NYAP2, RASAL2, EFTUD2, MDH1, NSUN2, AOC3, MYL3, SHLD2, TANGO6, TRIM42, CCN5, PIAS4, NDUFA1, H6PD, PTPN23, LRRFIP1, D6REZ9, MYOM2, DDIT4L, SH2D4A,
SLC25A20, PSMB4, FAM50A, RANGAP1, EPHA4, NUDC, STBD1, EMID1, ZNF671, LRRCC1, MTMR12, ULK1, EMC7, TM9SF2, C15orf32, RASSF6, NR2F6, IFITM10, CHRNB3, TTC21B, EXOC3L1, DUSP29, KRT23, STARD8, NSD3,
NUP210L, ATP6V1C1, VCF1, E2F6, NTPCR, RUVBL2, TNXB, LCN10, EPX, DNAJC10, CLPP, H2AC16, GOLGA6L1, SLN, C16orf54, AIFM3, PPID, CCDC160, ZFP69, ZNF678, KDM2B, CUL1, SPTAN1, NPR2, ANTKMT,
UROD, TTLL5, KDR, PITX1, PCNA, TGM4, TMUB1, HSH2D, ACACB, TSHZ2, TTBK2, GET4, KCNV2, NCKAP5, SLC43A2, S100A9, IGF2BP3, OR51M1, LAMA2, NR4A3, RPL22L1, UTP6, MYO3B, BIRC5, PDLIM3,
RGS17, MNAT1, CKMT2, AAK1, TOR1AIP2, SNX16, SMTNL1, FCGRT, HDHD5, NUDT12, THEMIS2, STXBP2, SUDS3, PNMA8B, SLC16A10, H2AC7, HERC4, GRPEL2, CD3E, SMAD7, LYRM9, CKM, NUDT14, PNISR, ATF5,
TMEM51-AS2, SLC4A3, COXFA4L3, XAB2, USP9X, PPP1R16B, CACNA1D, HECTD2, ZNF217, ZNF460, UCK2, NKX2-8, RNF207, ABTB2, CHEK1, MT-ND4L, WDR25, SLC9D1, GPR22, NEFH, METTL6, HCLS1, C8orf58, PIWIL3, MRPS18A,
INPP5B, PGGT1B, TENT2, ABCC5, PPP2R2A, MAPK8IP2, ETV6, SLC5A10, PTCD3, SMAD1, CABLES2, FDCSP, CLSPN, LAMA4, F10, ADSS1, EIF3B, SLC6A6, HYDIN, KDM4C, CAT, H2BC6, CMC2, KRT81, ZNF518B,
ARHGEF3, PTPN21, S100A7, PALB2, HDHD2, ANKIB1, ARID5B, SWI5, NCK1, PLIN5, OLFM1, CLDN9, WSB2, RPA3, OSGIN2, PA2G4, LIX1, NTRK3, AP1G2, IPPK, CUEDC1, SIGLEC10, AP3D1, C10orf55, CST3,
TBC1D10A, SEL1L3, FOXD4L4, LMOD1, BLVRB, MCEE, AGFG2, EMP1, XK, PAICS, DHRS4L2, AATF, FBXO2, MPND, KRT84, BMPR1B, SERPINI2, C5AR2, BUB3, WDR73, ANKRD61, ART1, MATR3, ATG12, COLEC11,
ZNF836, SP3, ZNF205, SMAP2, DOLPP1, KRAS, RDH5, GABRB1, SLC4A7, RPP25, RSPO1, SH2D2A, SCML4, SPECC1L, KCTD13, FIP1L1, IFT70A, DDX25, AGAP3, EPN3, ARHGEF25, TREM2, ESR2, COTL1, SLC38A1,
GPRC5B, TPRKB, DYM, TPCN2, MTA1, MYO1C, DDX52, M6PR, TRIQK, DNASE1L3, PFDN2, MCM3, ADM2, MRPL39, WIPI1, CDC14B, PNPLA1, FUNDC1, LINC02691, COG7, NABP1, FCGR3A, SPRY1, SRRD, HMOX2,
CCDC9B, CDC27, P2RY1, CD48, ANGPT1, CBLB, HS3ST1, PRPF39, PIGH, ZNF324, TIGD2, COP1, TMEM60, BPIFA1, IGF1, ARIH1, FHL3, RTN4, UCHL3, POMT2, ZNF20, CD59, TMEM63C, SOX5, RHOH,
GIMAP4, NDC1, ENPP4, VAMP5, KCNH8, OR4K15, KL, HMGN4, KCNE1, FGD2, FAAH, SCN1A, VENTX, SRSF4, IPO7, CELF3, BAD, CABCOCO1, STK32C, LAGE3, TRMT44, RREB1, POLR2K, EIF4A2, PPME1,
ZNF618, PLPPR2, UCN3, DHRS2, XRN2, CCR5, CNPY3, PSMF1, LNX1, CCDC102A, CD109, SRSF7, MAT2B, ATL2, NIT2, GPD1, RFXAP, MCPH1, SH3GL3, ALDH1A3, TOB1, VEGFC, IFI30, NCAPH2, GSTA3,
SELENOF, PLAT, PLA2G2F, SMC2, CLDND2, CTCF, TMEM86A, APEX2, ANKH, FAM170B, OSCP1, ARHGEF35, FLNC, STARD3, SKOR2, SFI1, WDR74, GRHL1, WSB1, MRPL55, TAP2, SPZ1, FCER1A, SMAD4, MTERF3,
SELE, HSD17B10, GPR176, OCLN, WASF3, STRN4, LANCL3, GOLGA1, NRN1L, RPUSD4, GRIK5, IRF4, MED27, TNFAIP3, FLAD1, ITGB4, CREB3, COL18A1, MCOLN1, ZNF32, RMP64, SMCHD1, ITGA2B, RBMS3, SMARCAL1,
CARHSP1, E2F1, SPOCK2, KLF2, DGUOK, RAB19, RAB23, SLC4A1, ANKRD7, FBRS, COL17A1, ZHX3, CHCHD2, GPR132, KCNA10, SLC17A7, BRD4, TREM1, NACC2, CLDN1, ZNF746, SP140L, A4D104, AFF2, PNMT,
TEAD4, MAP1S, COQ5, KEL, DBF4B, RALGPS1, PDS5A, ZNF263, CIMAP1D, NNT, HEPACAM2, SLC14A1, PFKFB3, TMEM140, HLA-DRA, PRR30, ZNF160, ZDHHC15, PSTPIP1, DAP, CAPZB, TRAPPC11, SEC11C, APOOL, INIP,
SOCS2, SNRNP27, CCDC66, SLFN13, LCAT, MSRB3, RAPGEF2, LZIC, P2RY11, PSME3, NR2C2, IL36RN, SLC52A3, ZNF471, CFAP144, IMMP2L, SRRM5, RYR2, MAP2K1, CALN1, OR7C2, KCNAB2, FRZB, ZFYVE28, OR4K1,
SLC38A11, SNAI1, C3, NSA2, COL8A2, AFF3, SNRPN, ITGB1, ZNF707, GGA1, PPP2R3C, ID1, DNAJA4, EXOC3, LMX1A, CHD2, ZNF43, TXK, CSTB, CNIH1, RTL4, CYP4F2, CEP131, HACD4, RPRD2,
SULT1E1, GNPNAT1, GET3, REG3G, KRTAP9-4, NDUFAF2, PLEKHB1, PNMA2, OTOP1, FANCG, SLITRK2, DBI, HTR2C, SGK2, CHRNA10, GPRIN1, NXT1, LACTB2, CCN4, ASB9, C4BPB, CCNF, CALML5, PLEK2, NEK5,
PTGDS, HS3ST3B1, SLC35B4, ZNF813, PPIC, IPO11, GABARAPL3, MTHFS, DCHS2, SRCAP, SLC20A2, ORC4, HNRNPA0, CTIF, SLC18B1, PSAT1, STAT5A, GJD2, CHST9, DDX50, S100A16, LINC01549, MARCHF4, RAVER1, SREBF2,
BBS5, HSP90AB1, HNRNPDL, FLG2, PTGR3, LMTK1, OTUD4, GTPBP2, RCN2, ZBTB21, WNT2B, ABCD2, EVA1B, TEKTIP1, HDC, EARS2, NOTCH2, RNF113B, MED14, NR4A2, RAD54L, TRRAP, PI16, TMEM45B, DBNDD2,
POLR2B, KCTD21, TCEA3, ZNHIT6, AIFM2, DGAT2, ST6GALNAC2, NCBP2L, PC, H2AC12, LILRA6, MAGEB4, EFS, ZNF790, RASAL3, SERPINB12, ANKS6, UGT2B7, SPDYC, MRPL17, POTEH, RGS19, SFN, TFIP11, RAD51C,
GPS1, FAM107A, IPO9, ME3, ARAP1, RBMX, RXRB, CHKA, CDKN2A, CCL18, ZFP36L1, SACK1D, FBXL20, MTMR14, EHMT1, PDGFB, RECQL5, TRAPPC13, SLC30A1, AXIN2, IL13RA1, WRAP73, HLA-A, GLOD5, FBLN1,
CMTR2, FBXO38, ERBIN, CDKN1A, VPS53, ERCC2, PTRH2, SRSF2, C1orf220, CEP57L1, GRHPR, NRBF2, HSDL2-AS1, MSMB, KRT79, GFI1B, TOX2, CLRN2, ZNF626, LUZP1, MON1B, TSPYL1, GATD3, CARD19, CAND1,
PRTN3, FAM78B, ALB, FBXO33, IFI35, GUCY1A1, KIRREL1, PDYN, TLCD3A, SLC2A4, CCNA2, FANCC, BCAT1, ZNF649, NEU3, DMKN, PCDHB11, PLEK, CNEP1R1, PLD6, TCF12, TMEM92, TXNDC2, MCM9, REXO4,
EXOSC6, ADAMTS4, APEH, YY1AP1, SSR1, MARCHF9, SPG7, AC092811, RPS6KA6, EHF, VPS13A, USP35, TBCK, DIP2A, MMP10, ITPRID1, GARIN5B, GLCE, OSBPL6, PCGF1, ELANE, SHTN1, PRMT3, TBCD, UBL4A,
UBE2T, BTBD6, DR1, CASTOR1, GBP3, PTPN7, RAD23B, TEX44, GPRASP3, DFFA, SSB, C16orf46, DDX41, CRYAB, CATSPER2, TSR3, MRPS17, WDR75, ZNF14, PARP3, LINC02875, GZF1, MZF1, ECD, ARID4B,
PRAMEF8, MYBL1, IFT46, MANSC1, DRICH1, HOXC5, GPR139, P2RY8, TSPAN7, MRM2, MEIS1, TGS1, HSD11B1, NFAT5, RELL1, KARS1, RAB3C, NTSR2, C22orf23, TRIP4, ZNF586, WASH4P, SLC25A45, GOLM1, DUOX2,
MAPK8IP3, MAPRE1, PNMA1, CFB, APC, RPL23A, TUBB4A, SETMAR, BSCL2, C9orf40, CD96, H2BC8, TMX2, OCRL, LMAN2L, RBBP4, GIPC2, H2AZ2, PCSK4, BICRA, ADGRF5, ZSCAN18, NDUFB11, SMAD6, SOS1,
SAXO2, PLXNB1, ACTR8, TESK2, SEPHS1, ZSCAN23, NUDT18, CYTIP, DTWD1, IQCJ, GOLGA8O, RSPRY1, ARID4A, RNF138, NCOA5, PIR, PPIA, TBC1D10C, TLR4, MAGED4B, ZNF200, SLC28A2, KLHDC10, IL33, EOLA1,
CD63, CD2AP, ATP1A3, THAP6, GOLGA8A, MUC16, JAZF1, PIK3CD-AS1, FPGS, TMEM151A, CD163, EMC8, SLC52A2, MTFMT, GTF3C2, ZC3HC1, MLLT11, NOL9, UIMC1, KLHL28, ZFPM1, PHRF1, SIL1, NME6, WDFY2,
SLC25A15, RENBP, A1CF, TRIM4, EPS15L1, TMEM164, ASB14, MKRN2, STK4, CSRP3, CLIP3, RAP2A, ACVR1C, PNO1, ACOD1, GNLY, DLGAP1, HSPA5, PABIR3, ANAPC1, ZNF778, PSMD4, PROKR2, RAB11FIP4, KRT82,
SUMF1, TRIM68, BLOC1S1, SERAC1, PPP2R1A, RAB11FIP2, PIP4P2, ACTA2, GAL3ST4, PRDM14, NAPEPLD, STN1, SERPINB9, MTMR2, SMNDC1, EGF, RRM2B, GLDC, HINFP, IL17RC, CBX4, GSTO2, PPM1J, UBE2E3, LRRC4C
